# GO0006388 trna splicing via endonucleolytic cleavage and ligation

Organism: Homo sapiens
Source: miEAA, miRWalk GO mature

microRNAs (7):
hsa-miR-124-3p, hsa-miR-26b-5p, hsa-miR-378a-3p, hsa-miR-423-3p, hsa-miR-484, hsa-miR-92a-3p, hsa-miR-98-5p
